LIG4 syndrome
Homo sapiens, Orphanet rare diseases and associated genes

LIG4 syndrome is a hereditary disorder associated with impaired DNA double-strand break repair mechanisms and characterized by microcephaly, unusual facial features, growth and developmental delay, skin anomalies, and pancytopenia, which is associated with combined immunodeficiency (CID).

Identifier: ORPHA:99812
Parent terms: is a Multiple congenital anomalies/dysmorphic syndrome-intellectual disability; is a Genetic multiple congenital anomalies/dysmorphic syndrome-intellectual disability; is a Polymalformative genetic syndrome with increased risk of developing cancer; is a T-B-NK+ severe combined immunodeficiency with microcephaly; is a Non-severe combined immunodeficiency

Associated genes (1):
- LIG4 (DNA ligase 4): disease-causing germline mutation(s), PMID:23372718
